exudative vitreoretinopathy 1
Caenorhabditis elegans, Alliance of Genome Resources disease annotations

An exudative vitreoretinopathy that has material basis in heterozygous mutation in the FZD4 gene on chromosome 11q14.2.

Identifier: DOID:0111412
Synonyms: Criswick-Schepens syndrome; EVR1; familial exudative vitreoretinopathy, autosomal dominant; FEVR, autosomal dominant; FZD4-RELATED DISORDERS
Parent terms: is a exudative vitreoretinopathy; is a autosomal dominant disease
Evidence codes: IEA electronic annotation

Associated genes (2):
- cfz-2 (Frizzled-2): implicated via orthology, IEA based on FZD4 (Hsa)
- lin-17 (Frizzled-4): implicated via orthology, IEA based on FZD4 (Hsa)
